fluoride export across plasma membrane
Candidozyma auris, Gene Ontology annotations

The directed movement of fluoride ions from inside of a cell, across the plasma membrane and into the extracellular region.

Identifier: GO:0140116
Parent terms: is a export across plasma membrane; is a fluoride transmembrane transport
Aspect: biological process
Evidence codes: IEA electronic annotation

Genes annotated directly (1):
- B9J08_000436: acts upstream of or within, IEA
